Organism: Homo sapiens
Source: Harmonizome dataset DisGeNET Gene-Phenotype Associations
Set type: phenotype
Association: gene-phenotype associations curated from genetic association studies
Measurement: genetic association by data aggregation from genome-wide association and other genetic association studies

Genes (16):
FGFR3 GFER GM2A GNB1 GRIN2A PDE6D PGAP3 PRMT7 PSAT1 RARS1 RTTN RYR1 SCN8A SFTPC SLC39A14 TUBB3

Gene list: Infantile Axial Hypotonia
Muscular hypotonia (abnormally low muscle tone) affecting the musculature of the trunk and with onset in infancy. (Human Phenotype Ontology, HP_0009062)
Link: https://www.disgenet.org/browser/0/1/0/C3806604
